# PMC3592402-supp Gks1032 nar-01692-x-2012-File011.xlsx-differential Gene TRIM71 In HEK-genename EPHA3

Organism: Homo sapiens
Source: Enrichr library Rummagene kinases
Set type: gene sets mined from supplementary tables of open-access papers
Resource: https://rummagene.com/

Genes (685):
AASDHPPT, ABCA2, ABCG2, ACADL, ACOT1, ACOT2, ACOXL, ACP3, ACSL1, ACSS1, ACTR3B, ACVR1C, ACVR2B, ADAM15, ADAM21, ADAMTS2, ADAMTS9, ADAMTSL1, ADAMTSL3, ADGRE2, ADGRE5, ADGRG2, ADGRL1, ADORA2B, AFF2,
AGA, AGO1, AHNAK2, AJUBA, ALDH1L2, ALS2, AMHR2, AMMECR1, AMY1A, AMY1B, AMY1C, AMY2A, AMY2B, ANAPC16, ANGPT2, ANK1, ANKRD29, ANKRD31, ANKRD7, ANXA1, AOC3, APLF, APOBEC3B, APOBEC3D, APOBEC3F,
APOBEC3G, APOBEC3H, AQP4, ARHGAP20, ARHGAP42, ARHGEF37, ARHGEF9, ARID3B, ARL4C, ARRDC3, ARRDC4, ASNS, ATF2, ATG16L1, ATL2, ATP1A3, AXIN2, B3GNT5, BACE2, BAMBI, BHLHE41, BMP2, BMP3, BMPER, BSPRY,
C1RL, CA2, CAB39L, CACNA1D, CALB1, CALCA, CAMK2B, CARS1, CASD1, CAT, CAV2, CBS, CCBE1, CCDC146, CCDC150, CCDC80, CCNA1, CCND3, CCNE2, CD109, CD200, CDA, CDC25B, CDC42EP1, CDH1,
CDH3, CDH4, CDHR3, CDK6, CDK8, CDRT4, CEP152, CERKL, CFAP44, CFAP69, CGREF1, CHAC1, CLDN1, CLDN7, CLHC1, CLMP, CLU, CLVS2, CNNM1, CNNM2, COL12A1, COL2A1, COL6A6, COLEC12, COQ10B,
COQ9, CORO1A, CPEB1, CPM, CPPED1, CRYL1, CSRP1, CTH, CTSL, CTSV, CWC22, CXCL12, CXCL16, CYBRD1, CYP1B1, CYP4X1, DAB1, DCDC2, DCK, DCUN1D3, DDAH2, DDIT3, DDIT4, DENND11, DENND6A,
DNAH14, DNAJB1, DNAJB4, DNAJC15, DNAJC16, DPP4, DRC4, DSC2, DSC3, DUSP4, DUSP5, E2F5, E2F7, ECHDC2, ECHDC3, EDEM1, EDIL3, EEF1A2, EIF4EBP1, ELF4, ELMO1, ELOVL6, EMP3, ENC1, EOMES,
EPAS1, EPB41L4A, EPB41L5, EPCAM, EPHA4, EPHB1, ERCC6L, ESRP1, ESS2, ESYT3, ETNK2, ETS1, ETV1, EVA1C, F2RL2, F8A1, F8A2, F8A3, FABP5, FABP5P3, FAM117B, FAM149A, FAM3C, FAM50B, FANCF,
FBN2, FBXL13, FERMT1, FEZ1, FLI1, FLT1, FN1, FNDC3B, FOXP2, FRZB, FSTL1, FSTL4, FZD6, FZD7, GABPB2, GABRA5, GABRB3, GAL, GALNT13, GALNT14, GALNT6, GATM, GBE1, GDF11, GFRA3,
GGACT, GHR, GJB2, GLB1L2, GLB1L3, GLCE, GLS, GLS2, GLTP, GNAO1, GNG4, GPM6A, GPR12, GPR180, GPR50, GPRIN3, GPT2, GPX8, GREB1, GRIA3, GSAP, GSTO2, GULP1, GXYLT2, H1-0,
H2AC4, H2AC8, H2BC13, H2BC18, H3C13, H3C14, H3C15, H3C2, H4C1, H4C11, H4C12, H4C13, H4C14, H4C15, H4C16, H4C2, H4C3, H4C4, H4C5, H4C6, H4C8, H4C9, H6PD, HAS2, HAX1,
HEG1, HERPUD1, HLA-DQB1, HLA-DQB2, HMCN1, HOXA1, HOXA2, HOXA5, HOXA6, HPGD, HSDL2, HSPB8, HTATIP2, ID2, ID4, IDH1, IDH2, IDNK, IFI30, IFI44L, IFITM2, IFITM3, IGDCC3, IGF1R, IKZF3,
IL12RB2, IL20RA, INA, INHBE, IPMK, IRF6, ITGA2, ITGAV, ITPR3, JAG2, JAM2, JCAD, JDP2, KANSL1L, KAT2B, KBTBD8, KCNA3, KCNA6, KCNJ2, KCNJ3, KCNK2, KCTD12, KDR, KIAA0040, KIAA1549L,
KIF1A, KIF5C, KIT, KLHL14, KMT5A, KRABD5, LAMA2, LAMA3, LAMC2, LCP1, LDLR, LDOC1, LIN7A, LIPG, LPAR6, LPL, LRAT, LRP2, LRRC17, LRRK1, LSM14B, LYPLA2, MAB21L1, MAFG, MAL2,
MAP1A, MAP2, MAP7D2, MAP9, MAPK13, MAPK6, MARVELD3, MBD5, MBNL2, MBNL3, MCMDC2, MEGF9, MEIOC, METAP1D, MID1IP1, MINAR1, MKNK2, MLKL, MMP2, MNDA, MORC4, MPZL3, MR1, MRAS, MUC16,
MYB, MYOF, N4BP2, NACC1, NALCN, NAP1L3, NBEA, NDNF, NDRG1, NEBL, NEFL, NFAT5, NFIB, NHSL1, NMU, NOS1, NPC1L1, NQO1, NR6A1, NRBP1, NRIP3, NRN1, NRSN2, NSG1, NUDT7,
NUPR1, NXPH4, OAS3, OGDHL, OGFRL1, OLFM2, OLFML3, OPN3, OR2A4, OR2A7, OR51E1, OTUB2, OTULINL, OXGR1, P2RX5, PAG1, PAQR5, PCDH19, PCDH20, PCDHB2, PCDHB5, PCK2, PCP4L1, PDE8B, PEX2,
PGM2L1, PHGDH, PHLDB2, PIEZO1, PIP5K1B, PKDCC, PLA2G7, PLAGL1, PLCH1, PLEK2, PLIN2, PLP2, PLXDC2, PLXNA2, PLXNB2, PMFBP1, PNMA2, POLE3, PPDPF, PPFIA2, PPP1R14A, PPP1R1C, PPP2R2C, PPP2R3A, PRDM1,
PRELID2, PRKCB, PRKG2, PROX1, PRPH, PRPS2, PRR15L, PRRG4, PRSS35, PRTG, PSAT1, PTCHD1, PTGER2, PTPRU, PTPRZ1, PUS10, PXDN, PXMP2, PYCR1, PYHIN1, PYROXD1, QPCT, QRFPR, R3HDM2, RAB25,
RAB27B, RAB32, RAB3C, RAB8B, RAPGEFL1, RASGRP3, RASL11B, RASSF5, RBFOX3, RBP4, RBP7, REC8, REEP3, RFESD, RFLNB, RIBC2, RIMS2, RIPPLY3, RNF122, ROBO2, RPS6KA2, RPS6KB2, RWDD2B, RXRB, RYR2,
S100A10, SACK1B, SCIN, SCN11A, SCN9A, SCUBE2, SDC4, SERINC2, SERINC5, SERPINB9, SERPINE2, SERPINF1, SERTAD3, SESN2, SFRP2, SFXN2, SFXN3, SGK1, SGMS2, SHMT2, SKIL, SLC15A1, SLC16A6, SLC16A7, SLC1A4,
SLC24A2, SLC25A1, SLC26A7, SLC27A6, SLC2A14, SLC2A3, SLC3A2, SLC43A1, SLC46A3, SLC60A1, SLC6A11, SLC6A9, SLC7A1, SLC7A11, SLC7A3, SLC7A5, SLCO4C1, SLIT3, SLITRK3, SMAD7, SMAD9, SOX5, SPAG6, SPARC, SPATA18,
SPEN, SPIN4, SPINK4, SPINT2, SPOPL, SRR, STAT5B, STC2, STOM, STX3, STXBP6, SULT1C2, SULT1C3, SULT1C4, SULT4A1, SWT1, SYT6, SYTL5, TAF1A, TAS2R10, TAS2R13, TC2N, TCF19, TENM1, TFAP2A,
TFPI, TFPI2, TGFB2, THBS4, TIFA, TK1, TLCD4, TM2D2, TM6SF1, TMBIM1, TMC5, TMED8, TMEM108, TMEM132B, TMEM150A, TMEM154, TMEM185A, TMEM266, TMEM268, TMEM45B, TMSB15A, TMSB4X, TMX4, TOX, TOX3,
TP53BP1, TPD52L1, TPST1, TRAF3IP2, TRAM1L1, TRIB3, TRIM71, TSHZ2, TSPO, TTC39A, TTC39B, TTC6, TXNIP, UGT3A1, UGT3A2, ULBP1, ULBP2, ULBP3, ULK2, UNC5C, UQCRQ, USP38, VAV1, VDR, VEGFA,
VIPR1, VLDLR, VSNL1, WIF1, WWTR1, XCL1, XCL2, YARS1, YY2, ZBED3, ZBTB20, ZBTB41, ZCCHC12, ZCCHC18, ZEB1, ZEB2, ZFP28, ZFP82, ZFP90, ZIC1, ZIK1, ZNF117, ZNF124, ZNF136, ZNF22,
ZNF239, ZNF25, ZNF32, ZNF334, ZNF354A, ZNF362, ZNF471, ZNF486, ZNF490, ZNF493, ZNF506, ZNF532, ZNF582, ZNF583, ZNF595, ZNF597, ZNF600, ZNF605, ZNF606, ZNF670, ZNF679, ZNF708, ZNF711, ZNF716, ZNF718,
ZNF722, ZNF726, ZNF728, ZNF732, ZNF735, ZNF879, ZNF880, ZNF90, ZRANB3, ZSCAN18

Study: PMC3592402
